Gene list: TG(22:1(13Z)/14:0/22:2(13Z,16Z))
Species: Homo sapiens
Database: Harmonizome dataset HMDB Metabolites of Enzymes
Link: http://www.hmdb.ca/metabolites/HMDB51415
Set type: metabolite
Association: protein-metabolite associations by manual literature curation
Measurement: association by literature curation

Genes (34):
APOB, APOC3, APOA5, CPT1B, CPT1A, PLB1, PNPLA4, MGLL, DGAT1, LIPF, MOGAT3, PNLIP, MTTP, CD36, LIPC, APOA4, LIPA, DGAT2, PNPLA3, LIPG, SLC27A1, PNLIPRP2, CES1, PNLIPRP1, APOA1,
LIPE, CEL, MOGAT1, MOGAT2, P4HB, LPL, APOE, CETP, CPT2
